microRNA set: Met
Species: Mus musculus
Database: miEAA, miRTarBase mature

microRNAs (6):
mmu-miR-148a-3p, mmu-miR-539-5p, mmu-miR-1199-5p, mmu-miR-34b-5p, mmu-miR-340-5p, mmu-miR-706
